# ovarian mucinous cystadenocarcinoma

Organism: Homo sapiens
Source: Harmonizome dataset DISEASES Text-mining Gene-Disease Association Evidence Scores
Set type: disease
Association: gene-disease associations from automated text-mining of biomedical literature
Measurement: association by text-mining

Genes (9):
- LMX1A (LIM homeobox transcription factor 1 alpha)
- FSHR (follicle stimulating hormone receptor)
- SP3 (Sp3 transcription factor)
- GNRHR (gonadotropin releasing hormone receptor)
- CEACAM6 (CEA cell adhesion molecule 6)
- AFP (alpha fetoprotein)
- LGALS7 (galectin 7)
- LYZ (lysozyme)
- MUC1 (mucin 1, cell surface associated)
